Organism: Mus musculus
Source: MSigDB 2026.2.Mm, Mammalian Phenotype Ontology

Members (383):
Lbx1, Actn4, Cflar, Flnc, Lmod2, Mdm4, Pibf1, Uqcc3, Crebbp, Kif3b, Qki, Ephb4, Samd1, Wt1, Sass6, Senp2, Ddx11, Gata3, Elp1, Itpa, Jarid2, Osr1, Ptch1, Pkd2, Smg1,
Flrt2, Hspb7, Tgds, Gjc1, Creld1, Kmt2b, Capns1, Rad9a, Dnm1l, Pip5k1c, Tbx2, Pdpk1, Prkar1a, Spen, Smo, Cir1, Rttn, Tbx20, Klf3, Mef2c, Sox7, Rdh10, Dnah5, Grb2, Jup,
Lemd2, Pdgfra, Fgf8, Intu, Nr6a1, Arpc1a, Ift57, Epor, Chmp5, Cbs, Flt1, Aldh1a2, Vgll4, Alg13, Ift27, Kcnh2, Snai2, Mapk14, Ttn, Sinhcaf, Ece1, Npat, Adam10, Gtf2ird1, Krit1,
Greb1l, Pard3, Efnb2, Msl1, Zdhhc16, Pkd1, Gja5, Dll4, Det1, Smad7, Kdm1a, Fgf9, Parva, Cdh2, Ift140, Hspg2, Dda1, Ntf3, Tctn3, Hand2, Mbd4, Ptpn12, Myh10, Adgrl2, Dvl2,
Ift43, Ift172, Hey2, Invs, Cert1, Sufu, Mib1, Gata4, Cybb, 2700049A03Rik, Cep20, Ovol2, Fn1, Polb, Dnaaf2, Ednra, Pcgf1, Speg, Nodal, Chtop, Nprl3, Tedc1, Dync2h1, Mesp1, Rexo2,
Il6st, Slc20a2, Bmp2, Csde1, Arid3b, Wdpcp, Csk, Kdm2a, Slc8a1, Smarcd3, Tsc1, Paxip1, Hira, Tefm, Sall4, Tbx3, Epha3, Hexim1, Wdfy3, Myo18b, Ryr2, Cep120, Cripto, Mks1, Cop1,
Gng5, Prkci, Usp8, Daam1, Cluap1, Erbb4, Adam19, Ppp2r5c, Erbb3, Ptpn11, Kctd5, Grk2, Acvr2b, Col4a2, Ccdc160, Poglut1, Hyls1, F2r, Ncstn, Urm1, Ctbp2, Lmna, Pten, Tpm1, Tmed2,
Erbb2, Fam120b, Mecr, Pparg, Pitx2, Ptprj, Rpgrip1l, Bcor, Rbpms, Foxj1, Vrtn, Zfp36l1, Ndufb5, Tgfb2, T, Disp1, Ncor2, Hgs, Aplnr, Lipt2, Shroom3, Ift25, Glmn, Nrg1, Rfx3,
Rps6ka6, Smad2, Mlst8, Sumo2, Cyp26a1, Tmem70, Gas2l3, Brca1, Mycn, Ncoa6, Egln1, Tmem94, Dusp6, Eng, Igf2r, Hacd2, Isl1, Akap13, Ptk2, Nkx2-5, Wasf2, Hsp90b1, Apela, Myl7, Bmp10,
Gja1, Rbm24, Tfam, Bcar1, Smad5, Tbx6, Morc2a, Gata5, Flrt3, Ryr1, Sox4, C2cd3, Angpt1, Ccn1, Apc, Xbp1, Med12, Rere, Usp9x, Ift88, Chd4, Slc30a9, Plce1, Has2, Prickle1,
Cited2, Chd7, Erg, Ep300, Sptbn1, Mixl1, Baiap2, Ttbk2, Tbx5, Rpl38, Tdg, Map2k5, Ccm2, Ccn3, Wdr35, Acvrl1, Foxp1, Shc1, Mapk7, Myl2, Adam17, Th, Dlc1, Notch1, Dand5,
Tll1, Vegfa, Crb2, Cfc1, Tal1, Isyna1, Dync2i2, Ate1, Csnk2a1, Pepd, Got2, Emsy, Mgat1, Itga4, Zic3, Bmp4, Vangl2, Rheb, Strap, Map3k3, Sirt1, Ift52, Ackr3, Pofut1, Axin2,
Axin1, Gtf2i, Furin, Fhod3, Mre11a, Tgfb1, Fuz, Hbegf, Ift46, Mecom, Foxa2, Pcsk6, Nckap1, Adgrg6, Tmod1, Fgfr1, Epb41l5, Etv2, Nr2f2, 4933427D14Rik, Zfp568, Chp1, Hhex, Rybp, Nudcd1,
Casz1, Pkn2, Dync2li1, Fbxw7, Pacsin3, Ankrd17, Megf8, Ssr1, Cxadr, Pdpn, Epo, Cep164, Zfpm2, Rbl2, Phc1, Fgfr2, Bicc1, Nfatc1, Aph1a, Rxra, Kdm6a, Hif1a, Tnnt2, Smg9, Galnt1,
Vcl, Ppox, Cdh5, Foxh1, Nf1, Rapgef2, Shox2, Il6, Pigq, Foxp4, Sh3pxd2a, Actc1, Thbd, Styxl2, Dll1, Foxo1, Mb, Wnt4, Ift122, Kif3a, Tbx1, Ptprb, Foxm1, Htr2b, Vcan,
Carm1, Sox11, B9d2, Hand1, Pxn, Heg1, Tek, 4933434E20Rik

Gene set: MP_ABNORMAL_HEART_DEVELOPMENT
aberrant formation or incomplete differentiation of the heart
Exact source: MP:0000267
